# hrh1

Organism: Homo sapiens
Source: Harmonizome dataset GeneRIF Biological Term Annotations
Set type: biological term
Association: gene-biological term associations from literature-supported statements describing functions of genes
Measurement: association by literature curation

histamine receptor H1. Histamine is a ubiquitous messenger molecule released from mast cells, enterochromaffin-like cells, and neurons. Its various actions are mediated by histamine receptors H1, H2, H3 and H4. The protein encoded by this gene is an integral membrane protein and belongs to the G protein-coupled receptor superfamily. It mediates the contraction of smooth muscles, the increase in capillary permeability due to contraction of terminal venules, the release of catecholamine from adrenal medulla, and neurotransmission in the central nervous system. It has been associated with multiple processes, including memory and learning, circadian rhythm, and thermoregulation. It is also known to contribute to the pathophysiology of allergic diseases such as atopic dermatitis, asthma, anaphylaxis and allergic rhinitis. Multiple alternatively spliced variants, encoding the same protein, have been identified. [provided by RefSeq, Jan 2015] (NCBI Entrez Gene Database, 3269)

Genes (3):
- HRH2 (histamine receptor H2)
- HRH1 (histamine receptor H1)
- HRH4 (histamine receptor H4)
